mraZ iModulon
Salmonella enterica Typhimurium LT2, iModulonDB, dataset core

Regulator: mraZ
Category: Uncharacterized
Overlap with the known regulon: precision 41%, recall 32%
Method: independent component analysis of an RNA expression compendium
Expression variance explained: 0.51%

Member genes:
- murD (STM0126): UDP-N-acetylmuramoylalanine-D-glutamate ligase [Cell wall/membrane/envelope biogenesis]
- ftsW (STM0127): essential cell division gene [Cell cycle control, cell division, chromosome partitioning]
- murG (STM0128): UDP-N-acetylglucosamine:N-acetylmuramyl-(pentapeptide) pyrophosphoryl-undecaprenol N-acetylglucosamine transferase [Cell wall/membrane/envelope biogenesis]
- murC (STM0129): L-alanine adding enzyme [Cell wall/membrane/envelope biogenesis]
- ddlB (STM0130): D-alanine-D-alanine ligase B [Nucleotide transport and metabolism]
- ftsQ (STM0131): cell division protein [Cell cycle control, cell division, chromosome partitioning]
- ftsA (STM0132): ATP-binding cell division protein [Cell cycle control, cell division, chromosome partitioning]
- lpxB (STM0229): tetraacyldisaccharide-1-P [Cell wall/membrane/envelope biogenesis]
- rnhB (STM0230): RNAse HII [Replication, recombination and repair]
- dnaE (STM0231): DNA polymerase III, alpha subunit [Replication, recombination and repair]
- rfbX (STM2088): putative O-antigen transferase [Function unknown]
- recD (STM2993): exonuclease V, alpha chain [Replication, recombination and repair]
- yhjK (STM3615): putative diguanylate cyclase/phosphodiesterase [Signal transduction mechanisms]
- yhjL (STM3616): putative TPR-repeat-containing protein [Post-translational modification, protein turnover,and chaperones]
- STM3696: putative transcriptional regulator [Transcription]
- cysE (STM3699): serine acetyltransferase [Amino acid transport and metabolism]
- rfaZ (STM3715): lipopolysaccharide core biosynthesis protein [Function unknown]
- rfaJ (STM3717): UDP-D-glucose:(galactosyl)lipopolysaccharide glucosyltransferase [Cell wall/membrane/envelope biogenesis]
- wzxE (STM3926): O-antigen translocase in LPS biosynthesis [Intracellular trafficking, secretion, and vesicular transport]
- STM3927: putative inner membrane protein [Energy production and conversion]
- wecG (STM3929): putative UDP-N-acetyl-D-mannosaminuronic acid transferase [Nucleotide transport and metabolism]
- STM4155: putative inner membrane protein
